Organism: Homo sapiens
Source: ChEA3, Enrichr query co-occurrence library
Content: the 300 genes that most often appear with the factor in gene lists submitted for enrichment analysis

Co-occurring genes (298):
NCOA3, PXDN, PDPK1, TRAF3, IGF1R, KMT2A, TNRC6B, EP300, CHD6, HHAT, PRNP, DPYSL2, NFIB, FOXO3, ATRX, NFIA, PTEN, NFAT5, FLNA, CTDSP2, SRCAP, POLR1G, FOXP1, RERE, AFF4,
HUWE1, AHNAK, STAT3, NF1, CREBBP, WNK1, BHLHE40, GNPDA1, MAPK1, DDR2, NR3C1, ATP2A2, CREB1, ARID1A, ZBTB20, RPS6KA3, JUN, KMT2C, DNMT3A, GATAD2B, TCF7L2, CBX5, PLEC, GSK3B, RUNX1,
LPP, SRRM2, SPTBN1, EGR1, PKN1, MACF1, ATXN1, SMARCA2, CDKN1A, CHD7, VIM, RORA, NFIC, ASH1L, PLPPR3, NCOR2, SMAD3, LMNA, BAZ2A, BCL2, PRKCSH, MBNL1, DST, GNAS, NEDD4L,
LCOR, MAP1B, KIF1B, MELTF, EGFR, SP1, APP, FMR1, HOOK2, PIK3R1, NCOR1, SON, MRTFA, FOSL2, DDX3X, CD44, HNRNPU, CTNNB1, MYO5A, PGAP3, AAK1, IRS2, KAT6A, JARID2, AKT3,
FOXK1, GDI1, LAMC1, DNPEP, ACTB, WDFY3, C1D, XIAP, PAFAH1B1, HOOK1, CHD2, FOS, YWHAZ, PSD3, ANK3, MYH9, ADNP, THBS1, CACNA1A, PRRC2B, MEF2C, VEGFA, MEF2D, PRKCE, AKAP13,
ZEB2, TNS1, NIPBL, LRIG1, HDAC4, OGT, TRIO, PURA, ITM2C, PKM, RTN4, HIPK2, CCND2, SMARCC2, KLF6, KDM6B, SPAG9, DDX17, ANK2, CUX1, HCFC1, JUNB, ZFHX3, ARHGEF12, NFIX,
MYCBP2, SH3PXD2A, CELF2, DNMT1, ARID5B, PURB, FASN, AGO2, CLOCK, SIRT1, HOOK3, APC, KLF9, NOTCH1, ANKRD11, DMD, ASAP1, CAV1, MAPT, ARID1B, SYNE1, PITRM1, MYC, MATR3, SPEN,
ETS1, DDX5, DYNC1H1, BMPR2, NR4A2, TNKS, DLEC1, SMC1A, VCL, UTRN, NUFIP2, PBX1, HNRNPD, FGFR1, SMAD4, STXBP1, SMARCA4, IDS, KHSRP, RBFOX2, PRRC2C, SFPQ, FOXO1, BCLAF1, DYRK1A,
NPPC, SH3KBP1, MEF2A, CIRBP, TXNIP, AURKB, NPM1, NCOA1, HIF1A, CELSR1, FEM1C, CHD9, MARCKS, DDIT4, PRKCA, NUCLEOLIN, GLUL, KMT2B, ITGB1, CPEB4, FLNB, EPRS1, ZMYND8, CDK6, YWHAG,
MAP4, CCND1, BTG2, TSC1, TEAD1, CHD3, MTDH, ITPR1, HMGA1, RHOB, KRAS, MYH10, PUM2, RELA, POGZ, CHD4, MLF2, PHF8, MRPS7, ZFP36L1, BPTF, ZEB1, PDCD4, NFKB1, DPYSL3,
TANC2, CDS2, MED13L, KLF13, VAMP2, TOP1, TMPO, NDRG1, AKT1, KMT2E, POLR2A, THRA, FANCA, AFF1, YWHAE, SMAD2, CNOT6L, ALDOA, ESR1, PTP4A3, KLF7, MSN, BCL6, GNAQ, NCKAP1,
ABCA1, HSPA8, DICER1, TET2, NR2F2, PML, PSIP1, KAT6B, LGALS1, SOD2, CBL, TGFBR2, MPRIP, MSI2, FKBP5, BRD4, CADM1, STAG2, TSC22D3, CHD8, NR2C2, ARHGAP35, NCAM1

Transcription factor: MECP2 (methyl-CpG binding protein 2)
